Organism: Rattus norvegicus
Source: Gene Ontology annotations
Aspect: biological process
Evidence codes: IBA biological aspect of ancestor; IEA electronic annotation; ISO sequence orthology

Genes annotated directly (14):
- Cd209d (CD209d molecule): acts upstream of or within, ISO
- Cd28 (Cd28 molecule): involved in, IEA
- Ctla4 (cytotoxic T-lymphocyte-associated protein 4): involved in, IEA
- Ctnnb1 (catenin beta 1): acts upstream of or within, ISO
- Ebi3 (Epstein-Barr virus induced 3): involved in, ISO
- Il27 (interleukin 27): acts upstream of or within, ISO | involved in, IEA; IBA; ISO
- Lgals3 (galectin 3): involved in, ISO
- Rac2 (Rac family small GTPase 2): involved in, IEA; ISO
- Sos1 (SOS Ras/Rac guanine nucleotide exchange factor 1): acts upstream of or within, ISO | involved in, IEA
- Sos2 (SOS Ras/Rho guanine nucleotide exchange factor 2): acts upstream of or within, ISO | involved in, IEA
- Tnfrsf1b (TNF receptor superfamily member 1B): involved in, IBA; ISO
- Tnfsf18 (TNF superfamily member 18): involved in, ISO
- Vtcn1: involved in, IEA
- Znhit1 (zinc finger, HIT-type containing 1): acts upstream of or within, ISO

Further genes annotated to more specific terms (180):
Adk, Ager, Aif1, Anxa1, Arg1, Arg2, Blm, Bmi1, Bmp4, Btla, Btn2a2, Btnl2, Card11, Carmil2, Casp3, Cblb, Ccdc88b, Ccl19, Ccl5, Ccr2, Cd1d1, Cd24, Cd274, Cd276, Cd3e,
Cd4, Cd40lg, Cd44, Cd46, Cd55, Cd59b, Cd6, Cd80, Cd81, Cd86, Cdkn2a, Ceacam1, Cebpb, Clec4g, Coro1a, Crtam, Dhps, Dlg1, Dlg5, Dnaja3, Efnb1, Epo, Erbb2, Fadd, Foxj1,
Foxp3, Glmn, Gnrh1, Gpam, Gpnmb, Havcr2, Hes1, Hmgb1, Icoslg, Ido1, Ifng, Igf1, Igf2, Igfbp2, Ihh, Il12a, Il12b, Il12rb1, Il12rb2, Il15, Il18, Il1a, Il1b, Il2, Il20rb,
Il21, Il23a, Il23r, Il2ra, Il4, Il4i1, Il6, Il6st, Irf1, Irgm, Itch, Itgal, Jak2, Jak3, Kng2, Laptm5, Lep, Lgals5, Lgals9, Lilrb4, Lmo1, Lmo3, Lrrc32, Mad1l1, Mapk8ip1,
Marchf7, Mir181c, Mir21, Mir30b, Nck1, Nck2, Nckap1l, Ndfip1, Nr5a2, Pawr, Pdcd1lg2, Pde5a, Peli1, Pla2g2a, Pla2g2d, Pla2g2f, Pla2g5, Pnp, Ppp3ca, Prkar1a, Prkcq, Prnp, Ptpn11, Ptpn22, Ptpn6,
Ptprc, Pycard, Rasal3, Rc3h1, Ripk2, Ripk3, Ripor2, RT1-A2, RT1-Ba, RT1-Bb, RT1-CE16, RT1-Db1, RT1-DMb, RT1-Ha, RT1-M3-1, Sash3, Scgb1a1, Scrib, Sdc4, Selenok, Sftpd, Sh3rf1, Shh, Slamf1, Slc4a1,
Slc4a2, Slc7a1, Spn, Spta1, Stat5a, Stat5b, Syk, Tarm1, Tfrc, Tgfb1, Tgfbr2, Tmem131l, Tnfrsf13c, Tnfrsf14, Tnfrsf21, Tnfsf13b, Tnfsf4, Tnfsf9, Traf6, Twsg1, Tyk2, Vcam1, Vsig4, Vsir, Xcl1,
Zap70, Zbtb7b, Zc3h12d, Zp3, Zp4

GO term: regulation of T cell proliferation
Any process that modulates the frequency, rate or extent of T cell proliferation.
Identifier: GO:0042129
Synonyms: regulation of T lymphocyte proliferation; regulation of T-cell proliferation; regulation of T-lymphocyte proliferation
Parent terms: is a regulation of lymphocyte proliferation; is a regulation of T cell activation
Regulates: regulates T cell proliferation
Child terms with annotated genes: regulation of immature T cell proliferation (13); positive regulation of T cell proliferation (111); negative regulation of T cell proliferation (80); regulation of activated T cell proliferation (45); regulation of T cell homeostatic proliferation (5); regulation of alpha-beta T cell proliferation (43)
